# protein monoubiquitination

Organism: Homo sapiens
Source: Harmonizome dataset GO Biological Process Annotations 2015
Set type: biological process

Addition of a single ubiquitin group to a protein. (Gene Ontology, GO_0006513)

Genes (46):
- BCOR (BCL6 corepressor)
- CDC73 (cell division cycle 73)
- CTR9 (CTR9 component of Paf1/RNA polymerase II complex)
- CUL1 (cullin 1)
- CUL3 (cullin 3)
- CUL4B (cullin 4B)
- DDB1 (damage specific DNA binding protein 1)
- DDB2 (damage specific DNA binding protein 2)
- DTL (denticleless E3 ubiquitin protein ligase adapter)
- DTX3L (deltex E3 ubiquitin ligase 3L)
- FANCL (FA complementation group L)
- FBXL2 (F-box and leucine rich repeat protein 2)
- HUWE1 (HECT, UBA and WWE domain containing E3 ubiquitin protein ligase 1)
- KDM2B (lysine demethylase 2B)
- KLHL12 (kelch like family member 12)
- KLHL22 (kelch like family member 22)
- LEO1 (LEO1 component of Paf1/RNA polymerase II complex)
- MGRN1 (mahogunin ring finger 1)
- NEDD4 (NEDD4 E3 ubiquitin protein ligase)
- NEDD4L (NEDD4 like E3 ubiquitin protein ligase)
- NEURL1 (neuralized E3 ubiquitin protein ligase 1)
- PAF1 (PAF1 component of Paf1/RNA polymerase II complex)
- PCGF1 (polycomb group ring finger 1)
- PRKN (parkin RBR E3 ubiquitin protein ligase)
- RAG1 (recombination activating 1)
- RBX1 (ring-box 1)
- RING1 (ring finger protein 1)
- RNF126 (ring finger protein 126)
- RNF168 (ring finger protein 168)
- RNF2 (ring finger protein 2)
- RNF20 (ring finger protein 20)
- RNF40 (ring finger protein 40)
- RYBP (RING1 and YY1 binding protein)
- SKP1 (S-phase kinase associated protein 1)
- TOPORS (TOP1 binding arginine/serine rich protein, E3 ubiquitin ligase)
- TRIM21 (tripartite motif containing 21)
- TRIM37 (tripartite motif containing 37)
- UBE2B (ubiquitin conjugating enzyme E2 B)
- UBE2D3 (ubiquitin conjugating enzyme E2 D3)
- UBE2E1 (ubiquitin conjugating enzyme E2 E1)
- UBE2O (ubiquitin conjugating enzyme E2 O)
- UBE2R2 (ubiquitin conjugating enzyme E2 R2)
- UBE2T (ubiquitin conjugating enzyme E2 T)
- UBE2W (ubiquitin conjugating enzyme E2 W)
- UHRF1 (ubiquitin like with PHD and ring finger domains 1)
- WAC (WW domain containing adaptor with coiled-coil)

Link: http://amigo.geneontology.org/amigo/term/GO:0006513
